ZBTB33 (Homo sapiens): relations recorded in MSigDB transcription factor motif sets

ZBTB33 has its expression controlled by ESR1; ESRRA; ETS2; HNF4A; IRF8; LEF1; REPIN1.